Organism: Xenopus laevis
Source: Alliance of Genome Resources disease annotations
Evidence codes: IEA electronic annotation

Associated genes (2):
- eya1.L (EYA transcriptional coactivator and phosphatase 1 L homeolog): implicated via orthology, IEA based on EYA1 (Hsa)
- eya1.S (EYA transcriptional coactivator and phosphatase 1 S homeolog): implicated via orthology, IEA based on EYA1 (Hsa)

Disease: branchiootorenal syndrome 1
A branchiootorenal syndrome that has material basis in heterozygous mutation in the EYA1 gene on chromosome 8q13.3.
Identifier: DOID:0111423
Synonyms: BOR1
Parent terms: is a branchiootorenal syndrome
